Organism: Homo sapiens
Source: GTRD 20.06 (part 2 of 11)
Method: at least one ChIP-seq meta-cluster of the factor in the promoter, -1000 to +100 bp from the transcription start site

Bound genes, continued:
AL353801.3, AL353803.2, AL353803.4, AL353804.2, AL354707.1, AL354726.1, AL354794.1, AL354811.1, AL354824.1, AL354836.1, AL354892.1, AL354919.2, AL354977.2, AL354984.1, AL355001.2, AL355073.1, AL355075.3, AL355076.2, AL355102.3, AL355112.1, AL355303.1, AL355310.3, AL355314.1, AL355482.1, AL355483.1,
AL355490.2, AL355581.1, AL355773.1, AL355803.1, AL355816.1, AL355870.1, AL355994.3, AL356017.1, AL356310.1, AL356311.1, AL356441.1, AL356481.3, AL356488.2, AL356489.1, AL356652.1, AL356740.2, AL356753.1, AL356756.1, AL356859.1, AL357033.1, AL357033.3, AL357054.3, AL357078.1, AL357127.1, AL357172.1,
AL357314.1, AL357558.1, AL357936.1, AL358115.1, AL358292.1, AL358333.3, AL358472.4, AL358473.1, AL358613.2, AL358779.1, AL358790.1, AL358933.1, AL359081.1, AL359091.3, AL359182.1, AL359237.1, AL359238.1, AL359258.2, AL359317.1, AL359397.1, AL359532.1, AL359551.1, AL359636.2, AL359706.1, AL359710.1,
AL359711.2, AL359715.3, AL359752.1, AL359764.1, AL359851.1, AL359878.1, AL359881.2, AL359915.1, AL359979.1, AL360012.1, AL360091.2, AL360093.1, AL360157.1, AL360181.1, AL360181.2, AL360182.2, AL360219.1, AL360295.1, AL365181.4, AL365184.1, AL365204.2, AL365205.4, AL365255.1, AL365258.1, AL365295.1,
AL365356.1, AL365356.3, AL365356.4, AL365361.1, AL365434.1, AL365436.2, AL389889.1, AL390061.1, AL390066.1, AL390294.1, AL390728.5, AL390728.6, AL390760.1, AL390774.2, AL390816.2, AL390860.1, AL390866.1, AL390961.2, AL391069.3, AL391097.2, AL391119.1, AL391262.1, AL391335.1, AL391421.1, AL391863.1,
AL392046.1, AL392172.1, AL441943.2, AL442128.2, AL445222.1, AL445223.1, AL445309.1, AL445423.1, AL445471.2, AL445649.1, AL445685.1, AL449266.1, AL449423.1, AL450263.1, AL450306.1, AL450344.3, AL450468.2, AL450469.1, AL450990.1, AL450992.1, AL451007.2, AL451042.1, AL451069.2, AL451085.1, AL451164.1,
AL512274.1, AL512288.1, AL512488.1, AL512598.1, AL512604.3, AL512625.2, AL512791.1, AL513164.1, AL513165.1, AL513211.1, AL513218.1, AL513285.1, AL513304.1, AL513314.1, AL513314.2, AL513320.1, AL513321.2, AL513327.1, AL513327.3, AL513412.1, AL513542.1, AL583722.1, AL583722.2, AL583722.3, AL583722.4,
AL583805.2, AL583839.1, AL589739.1, AL589765.2, AL589765.4, AL589843.1, AL589935.1, AL590068.1, AL590235.1, AL590438.1, AL590560.2, AL590644.1, AL590666.1, AL590714.1, AL590787.1, AL590822.2, AL591222.1, AL591845.1, AL591895.1, AL592071.1, AL592161.1, AL592166.1, AL592211.1, AL592301.1, AL592309.2,
AL592424.1, AL592431.2, AL592464.2, AL592494.2, AL596094.1, AL596202.1, AL596244.1, AL596247.1, AL596442.2, AL603840.1, AL604028.1, AL606491.1, AL606537.1, AL606970.1, AL606970.2, AL627171.1, AL627443.1, AL645608.1, AL645608.2, AL645608.4, AL645608.5, AL645608.7, AL645608.8, AL645924.1, AL645939.4,
AL645941.1, AL645941.3, AL662844.4, AL662884.1, AL662889.1, AL663074.1, AL669970.1, AL669970.2, AL669970.3, AL683887.1, AL691403.2, AL691432.2, AL691459.1, AL713866.1, AL731533.1, AL731566.3, AL731571.1, AL731577.2, AL732314.4, AL732314.6, AL732323.1, AL732437.1, AL772337.2, AL807752.2, AL807752.3,
AL807752.5, AL844908.2, AL928654.2, ALAD, ALAS1, ALB, ALCAM, ALDH16A1, ALDH18A1, ALDH1A2, ALDH1A3, ALDH1A3-AS1, ALDH1B1, ALDH1L1, ALDH1L1-AS1, ALDH1L1-AS2, ALDH1L2, ALDH2, ALDH3A1, ALDH3A2, ALDH3B1, ALDH3B2, ALDH4A1, ALDH5A1, ALDH6A1,
ALDH7A1, ALDH7A1P2, ALDH8A1, ALDH9A1, ALDOA, ALDOC, ALG1, ALG10, ALG10B, ALG11, ALG12, ALG13, ALG1L10P, ALG1L1P, ALG2, ALG3, ALG5, ALG6, ALG8, ALG9, ALK, ALKAL1, ALKAL2, ALKBH1, ALKBH2,
ALKBH3, ALKBH3-AS1, ALKBH4, ALKBH5, ALKBH6, ALKBH7, ALKBH8, ALLC, ALMS1, ALMS1P1, ALOX12, ALOX12B, ALOX12P2, ALOX15B, ALOX5, ALOX5AP, ALOXE3, ALPG, ALPI, ALPK1, ALPK2, ALPK2-AS1, ALPK3, ALPL, ALPP,
ALS2, ALS2CL, ALX1, ALX3, ALX4, ALYREF, AMACR, AMBRA1, AMD1, AMDHD1, AMDHD2, AMER1, AMER3, AMFR, AMIGO1, AMIGO2, AMIGO3, AMMECR1, AMMECR1L, AMN, AMN1, AMN1-AS1, AMOT, AMOTL1, AMOTL2,
AMPD1, AMPD2, AMPD3, AMPH, AMT, AMZ1, AMZ2, AMZ2P1, ANAPC10, ANAPC11, ANAPC13, ANAPC15, ANAPC15P2, ANAPC16, ANAPC2, ANAPC4, ANAPC5, ANAPC7, ANG, ANGEL1, ANGPT1, ANGPT4, ANGPTL2, ANGPTL4, ANGPTL5,
ANGPTL6, ANGPTL8, ANHX, ANK1, ANK2, ANK3, ANKAR, ANKDD1A, ANKDD1B, ANKEF1, ANKFY1, ANKH, ANKHD1, ANKHD1-DT, ANKHD1-EIF4EBP3, ANKIB1, ANKK1, ANKLE1, ANKLE2, ANKMY1, ANKMY2, ANKRA2, ANKRD1, ANKRD10, ANKRD11,
ANKRD11-AS2, ANKRD11-AS3, ANKRD11-DT, ANKRD12, ANKRD13A, ANKRD13B, ANKRD13C, ANKRD13C-DT, ANKRD13D, ANKRD16, ANKRD17, ANKRD17-DT, ANKRD18B, ANKRD19P, ANKRD2, ANKRD20A11P, ANKRD20A18P, ANKRD20A3P, ANKRD20A8P, ANKRD22, ANKRD23, ANKRD24, ANKRD26, ANKRD26P3, ANKRD26P4,
ANKRD27, ANKRD28, ANKRD29, ANKRD30A, ANKRD30B, ANKRD31, ANKRD33, ANKRD33B, ANKRD33BP1, ANKRD34A, ANKRD34B, ANKRD34C-AS1, ANKRD35, ANKRD36, ANKRD36B, ANKRD36BP2, ANKRD36C, ANKRD37, ANKRD39, ANKRD40, ANKRD40CL, ANKRD42, ANKRD42-DT, ANKRD44, ANKRD45,
ANKRD46, ANKRD49, ANKRD50, ANKRD52, ANKRD53, ANKRD54, ANKRD55, ANKRD55-AS1, ANKRD6, ANKRD60, ANKRD61, ANKRD62, ANKRD65, ANKRD7, ANKRD9, ANKS1A, ANKS1B, ANKS3, ANKS6, ANKUB1, ANKZF1, ANLN, ANO1, ANO10, ANO2,
ANO3, ANO4, ANO6, ANO7, ANO8, ANO9, ANOS1, ANP32A, ANP32B, ANP32BP1, ANP32E, ANPEP, ANTKMT, ANTXR1, ANTXR2, ANTXRL, ANXA1, ANXA11, ANXA13, ANXA2, ANXA2R, ANXA2R-AS1, ANXA3, ANXA4, ANXA5,
ANXA6, ANXA7, ANXA8, ANXA8L1, ANXA9, AOAH, AOAH-IT1, AOC1, AOC4P, AOPEP, AOX1, AOX2P, AP000254.2, AP000282.1, AP000290.1, AP000347.2, AP000350.5, AP000350.6, AP000355.1, AP000426.1, AP000439.3, AP000547.3, AP000553.2, AP000593.3, AP000640.1,
AP000692.2, AP000697.1, AP000721.2, AP000753.1, AP000757.2, AP000769.2, AP000781.1, AP000785.1, AP000842.1, AP000864.1, AP000873.4, AP000879.1, AP000879.2, AP000892.1, AP000892.3, AP000894.3, AP000894.4, AP000911.1, AP000915.2, AP000936.1, AP000941.1, AP001005.3, AP001007.3, AP001011.1, AP001021.3,
AP001046.1, AP001062.1, AP001062.2, AP001062.3, AP001065.2, AP001099.1, AP001107.2, AP001107.5, AP001107.6, AP001160.2, AP001160.3, AP001178.1, AP001189.3, AP001198.2, AP001208.1, AP001266.1, AP001266.2, AP001267.1, AP001267.2, AP001267.4, AP001269.4, AP001271.1, AP001363.2, AP001372.1, AP001412.1,
AP001432.1, AP001437.1, AP001453.1, AP001458.1, AP001469.1, AP001469.3, AP001476.1, AP001476.2, AP001496.2, AP001505.1, AP001527.1, AP001596.1, AP001619.1, AP001625.2, AP001628.2, AP001631.1, AP001922.2, AP001972.1, AP001972.2, AP002360.2, AP002414.5, AP002433.1, AP002478.2, AP002770.1, AP002807.1,
AP002815.1, AP002840.1, AP002856.3, AP002893.1, AP003059.2, AP003064.2, AP003068.1, AP003068.3, AP003071.1, AP003071.3, AP003071.4, AP003086.2, AP003096.1, AP003119.1, AP003119.3, AP003123.1, AP003306.2, AP003396.3, AP003419.2, AP003419.3, AP003467.1, AP003469.3, AP003471.1, AP003472.2, AP003476.1,
AP003555.2, AP003559.1, AP003680.1, AP003900.1, AP003969.1, AP004550.1, AP004609.1, AP004609.3, AP005131.2, AP005131.3, AP005136.3, AP005137.2, AP005203.1, AP005264.1, AP005264.3, AP005271.1, AP005329.3, AP005432.2, AP005482.2, AP005901.2, AP006219.1, AP006287.2, AP006333.2, AP006547.1, AP006621.1,
AP006621.4, AP006623.1, AP006748.1, AP007216.1, AP1AR, AP1B1, AP1B1P1, AP1G1, AP1G2, AP1G2-AS1, AP1M1, AP1S1, AP1S2, AP1S3, AP2A1, AP2A2, AP2B1, AP2M1, AP2S1, AP3B1, AP3B2, AP3D1, AP3M1, AP3M2, AP3S1,
AP3S2, AP4B1, AP4B1-AS1, AP4E1, AP4M1, AP4S1, AP5B1, AP5M1, AP5S1, AP5Z1, APAF1, APBA1, APBA2, APBA3, APBB1, APBB1IP, APBB2, APBB3, APC, APC2, APCDD1, APCDD1L, APCDD1L-DT, APEH, APEX1,
APH1A, APH1B, API5, APIP, APLF, APLN, APLNR, APLP1, APLP2, APMAP, APOA1, APOA5, APOBEC2, APOBEC3A, APOBEC3B, APOBEC3C, APOBEC3D, APOBEC3F, APOBEC3G, APOBEC3H, APOBEC4, APOC2, APOC3, APOC4, APOD,
APOH, APOL2, APOL3, APOL4, APOLD1, APOLTP, APOM, APOO, APOOL, APP, APP-DT, APPBP2, APPL1, APPL2, APRT, APTR, APTX, AQP1, AQP10, AQP3, AQP4, AQP4-AS1, AQP5, AQP6, AQP7,
AQR, AR, ARAF, ARAP1, ARAP1-AS2, ARAP2, ARAP2-AS1, ARAP3, ARB2A, ARCN1, AREG, AREL1, ARF1, ARF3, ARF4, ARF5, ARF6, ARFGAP1, ARFGAP2, ARFGAP3, ARFGEF1, ARFGEF1-DT, ARFGEF2, ARFGEF3, ARFIP1,
ARFIP2, ARFRP1, ARG1, ARG2, ARGLU1, ARHGAP1, ARHGAP10, ARHGAP11B-DT, ARHGAP12, ARHGAP15, ARHGAP17, ARHGAP18, ARHGAP19, ARHGAP19-SLIT1, ARHGAP20, ARHGAP21, ARHGAP22, ARHGAP23, ARHGAP24, ARHGAP25, ARHGAP26, ARHGAP26-AS1, ARHGAP27, ARHGAP27P1-BPTFP1-KPNA2P3, ARHGAP28,
ARHGAP29, ARHGAP29-AS1, ARHGAP30, ARHGAP31, ARHGAP31-AS1, ARHGAP32, ARHGAP33, ARHGAP35, ARHGAP36, ARHGAP39, ARHGAP4, ARHGAP40, ARHGAP42, ARHGAP44, ARHGAP45, ARHGAP5, ARHGAP6, ARHGAP8, ARHGAP9, ARHGDIA, ARHGDIB, ARHGDIG, ARHGEF1, ARHGEF10, ARHGEF10L,
ARHGEF11, ARHGEF12, ARHGEF15, ARHGEF16, ARHGEF17, ARHGEF17-AS1, ARHGEF18, ARHGEF19, ARHGEF2, ARHGEF2-AS1, ARHGEF2-AS2, ARHGEF25, ARHGEF26, ARHGEF26-AS1, ARHGEF28, ARHGEF3, ARHGEF33, ARHGEF37, ARHGEF38, ARHGEF39, ARHGEF4, ARHGEF4-AS1, ARHGEF40, ARHGEF6, ARHGEF7,
ARHGEF9, ARHGEF9-IT1, ARID1A, ARID1B, ARID2, ARID3A, ARID3B, ARID3C, ARID4A, ARID4B, ARID5A, ARID5B, ARIH1, ARIH2, ARIH2OS, ARK2C, ARK2N, ARL1, ARL10, ARL11, ARL14EP, ARL14EP-DT, ARL15, ARL16, ARL2,
ARL2-SNX15, ARL2BP, ARL2BPP5, ARL3, ARL4A, ARL4C, ARL4D, ARL5A, ARL5B, ARL5C, ARL6, ARL6IP1, ARL6IP4, ARL6IP5, ARL6IP6, ARL8A, ARL8B, ARL9, ARLN, ARMC10, ARMC12, ARMC2, ARMC3, ARMC5, ARMC6,
ARMC7, ARMC8, ARMC8P1, ARMC9, ARMCX3, ARMCX4, ARMCX6, ARMH1, ARMH3, ARMH4, ARNT, ARNT2, ARNT2-DT, ARPC1A, ARPC1B, ARPC1BP1, ARPC2, ARPC3, ARPC4, ARPC4-TTLL3, ARPC5, ARPC5L, ARPIN, ARPIN-AP3S2, ARPP19,
ARPP21, ARRB1, ARRB2, ARRDC1, ARRDC1-AS1, ARRDC2, ARRDC3, ARRDC3-AS1, ARRDC4, ARSA, ARSB, ARSD, ARSD-AS1, ARSF, ARSG, ARSI, ARSJ, ARSK, ARSL, ART1, ART2BP, ART3, ART4, ART5, ARTN,
ARV1, ARVCF, ARX, AS3MT, ASAH1, ASAH2B, ASAP1, ASAP2, ASAP3, ASB1, ASB10, ASB15-AS1, ASB16, ASB16-AS1, ASB18, ASB2, ASB4, ASB5, ASB6, ASB7, ASB8, ASB9, ASCC1, ASCC2, ASCC3,
ASCL2, ASCL4, ASCL5, ASF1A, ASF1B, ASGR1, ASGR2, ASH1L, ASH2L, ASIC1, ASIC2, ASIC3, ASIC4, ASL, ASNS, ASNSD1, ASPDH, ASPG, ASPH, ASPHD1, ASPHD2, ASPM, ASPNAT, ASPSCR1, ASRGL1,
ASS1, ASS1P1, ASS1P3, ASTE1, ASTILCS, ASTL, ASTN1, ASTN2, ASXL1, ASXL2, ASXL3, ASZ1, ATAD2, ATAD2B, ATAD3A, ATAD3B, ATAD3C, ATAD5, ATAT1, ATCAY, ATE1, ATF1, ATF2, ATF3, ATF4,
ATF5, ATF6, ATF6-DT, ATF6B, ATF7, ATF7-NPFF, ATF7IP, ATF7IP2, ATG10, ATG101, ATG12, ATG13, ATG14, ATG16L1, ATG16L2, ATG2A, ATG2B, ATG3, ATG4A, ATG4B, ATG4C, ATG4D, ATG5, ATG7, ATG9A,
ATG9B, ATIC, ATL1, ATL2, ATL3, ATM, ATMIN, ATN1, ATOH1, ATOH8, ATOSA, ATOSB, ATOX1, ATP10A, ATP10B, ATP10D, ATP11A, ATP11A-AS1, ATP11B, ATP11C, ATP13A1, ATP13A2, ATP13A3, ATP13A4, ATP13A5,
ATP1A1, ATP1A1-AS1, ATP1A3, ATP1A4, ATP1B1, ATP1B3, ATP23, ATP2A1, ATP2A1-AS1, ATP2A2, ATP2A3, ATP2B1, ATP2B1-AS1, ATP2B2, ATP2B2-IT1, ATP2B4, ATP2C1, ATP2C2, ATP4A, ATP5F1A, ATP5F1B, ATP5F1C, ATP5F1D, ATP5F1E, ATP5IF1,
ATP5MC1, ATP5MC2, ATP5MC3, ATP5ME, ATP5MF, ATP5MF-PTCD1, ATP5MFP2, ATP5MFP7, ATP5MG, ATP5MGP3, ATP5MJ, ATP5MK, ATP5PB, ATP5PD, ATP5PDP1, ATP5PF, ATP5PO, ATP6AP1, ATP6AP2, ATP6V0A1, ATP6V0A2, ATP6V0A4, ATP6V0B, ATP6V0C, ATP6V0D1,
ATP6V0D1-DT, ATP6V0D2, ATP6V0E1, ATP6V0E2, ATP6V0E2-AS1, ATP6V1A, ATP6V1B1, ATP6V1B1-AS1, ATP6V1B2, ATP6V1C1, ATP6V1C2, ATP6V1E1, ATP6V1E2, ATP6V1F, ATP6V1G1, ATP6V1G1P5, ATP6V1G2, ATP6V1G2-DDX39B, ATP6V1H, ATP7A, ATP7B, ATP8A1, ATP8A2, ATP8B1, ATP8B1-AS1,
ATP8B2, ATP8B3, ATP8B4, ATP8B5P, ATP9A, ATP9B, ATPAF1, ATPAF2, ATPSCKMT, ATR, ATRAID, ATRN, ATRNL1, ATXN1, ATXN10, ATXN1L, ATXN2, ATXN2-AS, ATXN2L, ATXN3, ATXN7, ATXN7L1, ATXN7L2, ATXN7L3, ATXN7L3-AS1,
ATXN7L3B, AUH, AUNIP, AUP1, AURKA, AURKAIP1, AURKB, AURKC, AUTS2, AVEN, AVIL, AVL9, AVP, AVPI1, AVPR1A, AVPR1B, AVPR1B-DT, AVPR2, AXDND1, AXIN1, AXIN2, AXL, AZGP1, AZGP1P2, AZI2,
AZIN1, AZIN2, AZU1, B2M, B3GALNT1, B3GALNT2, B3GALT4, B3GALT5, B3GALT5-AS1, B3GALT6, B3GALT9, B3GAT1, B3GAT2, B3GAT3, B3GLCT, B3GNT2, B3GNT3, B3GNT4, B3GNT5, B3GNT7, B3GNT8, B4GALNT1, B4GALNT3, B4GALNT4, B4GALT1,
B4GALT1-AS1, B4GALT2, B4GALT3, B4GALT4, B4GALT5, B4GALT6, B4GALT7, B4GAT1, B4GAT1-DT, B9D1, B9D2, BAALC, BABAM1, BABAM2, BABAM2-AS2, BACC1, BACE1, BACE2, BACH2, BAD, BAG1, BAG2, BAG3, BAG4, BAG5,
BAG6, BAHCC1, BAHD1, BAIAP2, BAIAP2-DT, BAIAP2L1, BAIAP2L2, BAIAP3, BAK1, BAMBI, BANCR, BANF1, BANF2, BANK1, BANP, BAP1, BARD1, BARHL1, BARHL2, BARX1, BARX1-DT, BARX2, BASP1, BASP1-AS1, BATF2,
BATF3, BAX, BAZ1A, BAZ1A-AS1, BAZ1B, BAZ2A, BAZ2B, BBC3, BBIP1, BBLN, BBOF1, BBOX1, BBOX1-AS1, BBS1, BBS10, BBS12, BBS2, BBS4, BBS5, BBS7, BBS7-DT, BBS9, BBX, BCAM, BCAN,
BCAN-AS2, BCAP29, BCAP31, BCAR1, BCAR3, BCAS1, BCAS2, BCAS3, BCAS4, BCAT1, BCAT2, BCCIP, BCDIN3D, BCDIN3D-AS1, BCKDHA, BCKDHB, BCKDK, BCL10, BCL11A, BCL11B, BCL2, BCL2A1, BCL2L1, BCL2L10, BCL2L11,
BCL2L12, BCL2L13, BCL2L14, BCL2L2, BCL2L2-PABPN1, BCL3, BCL6, BCL6B, BCL7A, BCL7B, BCL7C, BCL9, BCL9L, BCLAF1, BCLAF3, BCO1, BCO2, BCOR, BCORL1, BCR, BCRP2, BCRP3, BCRP8, BCS1L, BCYRN1,
BDH1, BDH2, BDKRB1, BDKRB2, BDNF, BDNF-AS, BDP1, BEAN1, BEAN1-AS1, BECN1, BEGAIN, BEND2, BEND3, BEND3P2, BEND4, BEND6, BEND7, BEST1, BEST2, BEST3, BET1, BET1L, BEX1, BEX4, BEX5,
BFAR, BFSP1, BFSP2, BFSP2-AS1, BGLAP, BGN, BHLHA15, BHLHA9, BHLHE22, BHLHE22-AS1, BHLHE40, BHLHE40-AS1, BHLHE41, BHMT, BHMT2, BICD1, BICD1-AS1, BICD2, BICDL1, BICDL2, BICRA, BICRA-AS2, BICRAL, BID, BIK,
BIN1, BIN2, BIN3, BIRC2, BIRC3, BIRC5, BIRC6, BIRC7, BISPR, BIVM, BKGD, BLACE, BLCAP, BLK, BLM, BLMH, BLNK, BLOC1S1, BLOC1S2, BLOC1S3, BLOC1S4, BLOC1S5, BLOC1S5-TXNDC5, BLOC1S6, BLTP1,
BLTP2, BLTP3A, BLTP3B, BLTP3B-DT, BLVRA, BLVRB, BMAL1, BMAL2, BMERB1, BMF, BMI1, BMP1, BMP2, BMP2K, BMP2K-DT, BMP2KL, BMP3, BMP4, BMP6, BMP7, BMP8A, BMP8B, BMPER, BMPR1A, BMPR1B,
BMPR2, BMS1, BMS1P1, BMS1P4, BMS1P4-AGAP5, BMX, BNC1, BNC2, BNC2-AS1, BNIP1, BNIP2, BNIP3, BNIP3L, BNIP3P40, BNIP3P8, BNIPL, BOC, BOD1, BOD1L1, BOLA1, BOLA2P2, BOLA3, BOLA3-DT, BOLL, BOP1,
BORA, BORCS5, BORCS8, BPGM, BPHL, BPI, BPIFA2, BPIFB1, BPIFB4, BPIFB6, BPNT1, BPNT2, BPTF, BPTFP1, BRAP, BRAT1, BRCA1, BRCA2, BRCC3P1, BRD1, BRD10, BRD2, BRD3, BRD3OS, BRD4,
BRD7, BRD7P1, BRD9, BRD9P1, BRDT, BRF1, BRF2, BRI3, BRI3BP, BRICD5, BRINP1, BRINP2, BRINP3, BRINP3-DT, BRIX1, BRK1, BRME1, BRMS1, BRMS1L, BROX, BRPF1, BRPF3, BRSK1, BRSK2, BRWD1,
BRWD1P3, BRWD3, BSCL2, BSDC1, BSG, BSN, BSN-DT, BSPH1, BSPRY, BST1, BST2, BSX, BTAF1, BTBD1, BTBD10, BTBD16, BTBD19, BTBD2, BTBD3, BTBD6, BTBD7, BTBD8, BTBD9, BTD, BTF3,
BTF3L4, BTG1, BTG2, BTG2-DT, BTG3, BTG3-AS1, BTG4, BTK, BTN2A2, BTN3A3, BTNL12P, BTNL8, BTNL9, BTRC, BUB1B, BUB3, BUD13, BUD13-DT, BUD23, BUD31, BX072579.2, BX255925.1, BX284656.1, BX284668.6, BX322234.2,
BX322557.1, BX322559.1, BX323046.1, BX470209.2, BX539320.1, BX649601.1, BX890604.1, BYSL, BZW1, BZW1-AS1, BZW2, C10orf105, C10orf120, C10orf143, C10orf53, C10orf67, C10orf88, C10orf88B, C10orf90, C10orf95-AS1, C11orf16, C11orf21, C11orf24, C11orf52, C11orf58,
C11orf65, C11orf68, C11orf71, C11orf91, C11orf96, C11orf97, C11orf98P1, C12orf56, C12orf57, C12orf60, C12orf71, C12orf75, C12orf76, C13orf46, C14orf119, C14orf132, C14orf180, C14orf39, C14orf93, C15orf40, C15orf61, C15orf62, C16orf46, C16orf54, C16orf86,
C16orf89, C16orf95, C16orf95-DT, C16orf96, C17orf100, C17orf107, C17orf113, C17orf114, C17orf58, C17orf67, C17orf75, C18orf32, C18orf54, C18orf63, C19orf12, C19orf25, C19orf33, C19orf38, C19orf44, C19orf47, C19orf48P, C19orf53, C19orf67, C19orf73, C19orf81,
C19orf84, C19orf85, C1GALT1, C1GALT1C1, C1GALT1C1L, C1GALT1P3, C1orf105, C1orf116, C1orf122, C1orf141, C1orf146, C1orf159, C1orf167, C1orf174, C1orf198, C1orf21, C1orf21-DT, C1orf210, C1orf216, C1orf220, C1orf226, C1orf35, C1orf50, C1orf52, C1orf53,
C1orf54, C1orf56, C1orf74, C1orf87, C1orf94, C1QBP, C1QC, C1QL1, C1QL1P1, C1QL3, C1QL4, C1QTNF1, C1QTNF1-AS1, C1QTNF12, C1QTNF2, C1QTNF3-AMACR, C1QTNF4, C1QTNF6, C1QTNF9, C1QTNF9B, C1R, C1RL, C1RL-AS1, C1S, C2,
C2-AS1, C20orf141, C20orf144, C20orf204, C21orf58, C21orf91, C22orf15, C22orf23, C22orf31, C22orf39, C22orf46P, C2CD2, C2CD2L, C2CD3, C2CD4C, C2CD5, C2orf15, C2orf42, C2orf48, C2orf68, C2orf69, C2orf72, C2orf76, C2orf92, C3,
C3AR1, C3orf18, C3orf38, C3orf52, C3orf62, C3orf70, C3orf80, C3orf85, C3orf86P, C3P1, C4A, C4BPAP2, C4BPB, C4orf17, C4orf33, C4orf36, C4orf46, C4orf50, C4orf54, C5AR1, C5AR2, C5orf24, C5orf46, C5orf47, C5orf63,
C6, C6orf120, C6orf132, C6orf136, C6orf141, C6orf47, C6orf62, C6orf89, C7orf25, C7orf57, C7orf78, C8G, C8orf33, C8orf34, C8orf34-AS1, C8orf44, C8orf48, C8orf58, C8orf74, C8orf76, C8orf82, C8orf88, C8orf90, C9, C9orf152,
C9orf163, C9orf40, C9orf43, C9orf47, C9orf50, C9orf72, C9orf78, C9orf85, CA10, CA11, CA12, CA13, CA14, CA2, CA4, CA5B, CA5BP1, CA7, CA9, CAAP1, CAB39, CAB39L, CABCOCO1, CABIN1, CABLES1,
CABLES2, CABP1, CABP1-DT, CABP2, CABP4, CABP5, CABYR, CACFD1, CACHD1, CACNA1A, CACNA1B, CACNA1B-AS2, CACNA1D, CACNA1E, CACNA1G, CACNA1G-AS1, CACNA1H, CACNA1I, CACNA2D1, CACNA2D2, CACNA2D3, CACNA2D3-AS1, CACNA2D4, CACNB1, CACNB2,
CACNB3, CACNB4, CACNG1, CACNG2, CACNG5, CACNG6, CACNG7, CACNG8, CACTIN, CACTIN-AS1, CACUL1, CACYBP, CACYBPP3, CAD, CADM1, CADM2, CADM3, CADM4, CADPS, CADPS2, CAGE1, CALB1, CALB2, CALCB, CALCOCO1,
CALCOCO2, CALCR, CALCRL, CALD1, CALHM1, CALHM2, CALHM3, CALHM4, CALHM5, CALHM6, CALM1, CALM2, CALM3, CALML4, CALML5, CALML6, CALN1, CALR, CALR3, CALU, CAMK1, CAMK1D, CAMK2A, CAMK2B, CAMK2D,
CAMK2G, CAMK2N1, CAMK2N2, CAMK4, CAMKK1, CAMKK2, CAMKMT, CAMLG, CAMP, CAMSAP1, CAMSAP2, CAMSAP3, CAMTA1, CAMTA2, CAND1, CAND2, CANT1, CANX, CAP1, CAP1P2, CAP2, CAPG, CAPN1, CAPN1-AS1, CAPN10,
CAPN10-DT, CAPN11, CAPN12, CAPN14, CAPN15, CAPN2, CAPN3, CAPN5, CAPN7, CAPN8, CAPN9, CAPNS1, CAPRIN1, CAPRIN2, CAPS, CAPS2, CAPZA1, CAPZA2, CAPZB, CARD10, CARD11, CARD14, CARD16, CARD18, CARD19,
CARD6, CARD8, CARD8-AS1, CARD9, CARF, CARHSP1, CARHSP1-DT, CARM1, CARMIL1, CARMIL2, CARMIL2P1, CARMIL3, CARNMT1, CARNS1, CARS1, CARS2, CASC11, CASC18, CASC2, CASC23, CASC3, CASC9, CASD1, CASK, CASKIN1,
CASKIN2, CASP1, CASP1P2, CASP2, CASP3, CASP4, CASP6, CASP7, CASP9, CASQ1, CASQ2, CASR, CASS4, CAST, CASTOR1, CASTOR2, CASTOR3P, CASZ1, CAT, CATIP, CATIP-AS1, CATSPER1, CATSPER2, CATSPER2P1, CATSPER2P2,
CATSPERD, CATSPERE, CATSPERG, CATSPERQ, CATSPERZ, CAV1, CAV2, CAV2-DT, CAVIN1, CAVIN2, CAVIN3, CAVIN4, CBARP, CBFA2T2, CBFA2T3, CBFB, CBL, CBLB, CBLC, CBLL1, CBLL1-AS1, CBLN1, CBLN2, CBLN3, CBR1,
CBR3, CBR3-AS1, CBR4, CBX1, CBX2, CBX3, CBX3P2, CBX4, CBX5, CBX6, CBX7, CBX8, CBY1, CBY3, CC2D1A, CC2D1B, CC2D2A, CC2D2B, CCAR1, CCAR2, CCBE1, CCDC102A, CCDC102B, CCDC106, CCDC107,
CCDC110, CCDC112, CCDC116, CCDC117, CCDC12, CCDC120, CCDC121, CCDC122, CCDC124, CCDC125, CCDC126, CCDC127, CCDC13, CCDC13-AS1, CCDC13-AS2, CCDC134, CCDC136, CCDC137, CCDC137P1, CCDC137P2, CCDC138, CCDC14, CCDC140, CCDC142, CCDC144A,
CCDC144CP, CCDC144NL, CCDC146, CCDC146-AS1, CCDC148, CCDC149, CCDC150, CCDC154, CCDC157, CCDC158, CCDC159, CCDC162P, CCDC163, CCDC166, CCDC167, CCDC169, CCDC169-SOHLH2, CCDC17, CCDC171, CCDC174, CCDC175, CCDC178, CCDC18, CCDC180, CCDC181,
CCDC183, CCDC186, CCDC187, CCDC188, CCDC190, CCDC191, CCDC192, CCDC24, CCDC25, CCDC28A, CCDC28A-AS1, CCDC28B, CCDC3, CCDC30, CCDC32, CCDC33, CCDC33-AS1, CCDC34, CCDC34P1, CCDC38, CCDC39-AS1, CCDC40, CCDC42, CCDC43, CCDC47,
CCDC51, CCDC57, CCDC59, CCDC6, CCDC60, CCDC61, CCDC62, CCDC63, CCDC66, CCDC68, CCDC69, CCDC7, CCDC71, CCDC71L, CCDC74A, CCDC74B, CCDC74BP1, CCDC77, CCDC78, CCDC8, CCDC80, CCDC81, CCDC82, CCDC83, CCDC85A,
CCDC85C, CCDC86, CCDC87, CCDC88A, CCDC88B, CCDC88C, CCDC88C-DT, CCDC9, CCDC90B, CCDC91, CCDC92, CCDC92B, CCDC93, CCDC97, CCDC9B, CCER1, CCER2, CCHCR1, CCK, CCKBR, CCL13, CCL15, CCL16, CCL17, CCL18,
CCL2, CCL20, CCL24, CCL26, CCL27, CCL28, CCL3, CCL3-AS1, CCL5-AS1, CCL7, CCM2, CCM2L, CCN1, CCN2, CCN3, CCN4, CCN5, CCN6, CCNA1, CCNA2, CCNB1, CCNB1IP1, CCNB2, CCNB2P1, CCNC,
CCND1, CCND2, CCND3, CCNDBP1, CCNE1, CCNE2, CCNF, CCNG1, CCNG2, CCNH, CCNI, CCNI2, CCNJ, CCNJL, CCNK, CCNL1, CCNL2, CCNO, CCNO-DT, CCNP, CCNQ, CCNT1, CCNT2, CCNY, CCNYL1,
CCNYL2, CCNYL6, CCNYL7, CCP110, CCPG1, CCR10, CCR2, CCR3, CCR5, CCR6, CCS, CCSAP, CCSER1, CCSER2, CCT2, CCT3, CCT4, CCT5, CCT6A, CCT6B, CCT6P1, CCT6P2, CCT6P3, CCT7, CCT8,
CCZ1, CCZ1P1, CD101-AS1, CD109, CD109-AS1, CD151, CD163, CD163L1, CD164, CD164L2, CD177, CD19, CD200, CD22, CD24, CD247, CD27-AS1, CD274, CD276, CD28, CD2AP, CD2BP2, CD300A, CD300LG, CD302,
CD320, CD34, CD36, CD37, CD3D, CD3G, CD4, CD44, CD44-DT, CD46, CD46P1, CD47, CD48, CD55, CD58, CD59, CD6, CD63, CD63-AS1, CD68, CD7, CD70, CD72, CD79A, CD79B,
CD81, CD81-AS1, CD82, CD82-AS1, CD83, CD86, CD9, CD93, CD99, CD99L2, CD99P1, CDA, CDADC1, CDAN1, CDC123, CDC14A, CDC14B, CDC16, CDC20, CDC20-DT, CDC20B, CDC23, CDC25A, CDC25B, CDC25C,
CDC26, CDC27, CDC34, CDC37, CDC37L1, CDC37L1-DT, CDC40, CDC42, CDC42BPA, CDC42BPB, CDC42BPG, CDC42EP1, CDC42EP2, CDC42EP3, CDC42EP4, CDC42EP5, CDC42SE1, CDC42SE2, CDC45, CDC50A, CDC6, CDC7, CDC73, CDCA2, CDCA3,
CDCA4, CDCA4P3, CDCA5, CDCA7, CDCA7L, CDCA8, CDCP1, CDH1, CDH10, CDH11, CDH13, CDH13-AS2, CDH15, CDH16, CDH18, CDH18-AS1, CDH2, CDH20, CDH22, CDH23, CDH23-AS1, CDH24, CDH3, CDH3-AS1, CDH4,
CDH5, CDH6, CDH8, CDH8-AS1, CDHR1, CDHR2, CDHR3, CDHR4, CDHR5, CDIN1, CDIP1, CDIPT, CDIPTOSP, CDK1, CDK10, CDK11A, CDK11B, CDK12, CDK13, CDK14, CDK15, CDK16, CDK17, CDK18, CDK19,
CDK2, CDK20, CDK2AP1, CDK2AP2, CDK3, CDK4, CDK5, CDK5R1, CDK5R2, CDK5RAP1, CDK5RAP2, CDK5RAP3, CDK6, CDK6-AS1, CDK7, CDK8, CDK9, CDKAL1, CDKL1, CDKL2, CDKL3, CDKL5, CDKN1A, CDKN1B, CDKN1C,
CDKN2A, CDKN2AIP, CDKN2B, CDKN2B-AS1, CDKN2C, CDKN2D, CDKN3, CDNF, CDO1, CDON, CDPF1, CDR2, CDR2-DT, CDR2L, CDRT15P3, CDRT4, CDRT8, CDS1, CDS2, CDSN, CDT1, CDV3, CDX1, CDX2, CDYL,
CDYL-AS1, CDYL2, CEACAM1, CEACAM16-AS1, CEACAM19, CEACAM20, CEACAM7, CEACAMP7, CEBPA, CEBPA-DT, CEBPB, CEBPB-AS1, CEBPE, CEBPG, CEBPZ, CEBPZOS, CECR2, CEL, CELA3A, CELF1, CELF2, CELF2-AS2, CELF3, CELF4, CELF5,
CELF6, CELP, CELSR1, CELSR2, CELSR3, CEMIP, CEMIP2, CEMP1, CENATAC, CEND1, CENPA, CENPB, CENPBD1P, CENPC, CENPCP1, CENPE, CENPH, CENPL, CENPM, CENPN, CENPNP1, CENPO, CENPP, CENPPP1, CENPQ,
CENPS, CENPS-CORT, CENPT, CENPU, CENPV, CENPW, CENPX, CEP104, CEP112, CEP120, CEP126, CEP128, CEP131, CEP135, CEP15, CEP152, CEP162, CEP164, CEP170, CEP170B, CEP19, CEP192, CEP192P1, CEP20, CEP250,
CEP290, CEP295, CEP295NL, CEP350, CEP41, CEP43, CEP44, CEP55, CEP57, CEP57L1, CEP63, CEP68, CEP70, CEP72, CEP76, CEP78, CEP83, CEP83-DT, CEP85, CEP85L, CEP89, CEP95, CEP97, CEPT1, CERCAM,
CERK, CERKL, CEROX1, CERS1, CERS2, CERS3, CERS4, CERS5, CERS6, CERS6-AS1, CERT1, CES1, CES2, CES3, CES4A, CES5A, CETN1, CETN2, CETN3, CETN3-AS1, CETP, CFAP100, CFAP100-DT, CFAP107, CFAP119,
CFAP144, CFAP144P1, CFAP157, CFAP184, CFAP184-OT1, CFAP20, CFAP206, CFAP20DC, CFAP210, CFAP221, CFAP251, CFAP276, CFAP298, CFAP298-TCP10L, CFAP300, CFAP36, CFAP410, CFAP418, CFAP418-AS1, CFAP43, CFAP44, CFAP45, CFAP46, CFAP52, CFAP53,
CFAP53P1, CFAP54, CFAP58, CFAP58-DT, CFAP61, CFAP65, CFAP65-AS1, CFAP68, CFAP69, CFAP70, CFAP73, CFAP74, CFAP77, CFAP90, CFAP91, CFAP92, CFAP96, CFAP97, CFAP97D2, CFAP99, CFB, CFD, CFDP1, CFH, CFHR1,
CFI, CFL1, CFL1P1, CFL2, CFLAR, CFLAR-AS1, CFP, CGAS, CGB7, CGGBP1, CGN, CGNL1, CGREF1, CGRRF1, CH25H, CHAC1, CHAD, CHADL, CHAF1A, CHAF1B, CHAMP1, CHAT, CHCHD1, CHCHD10, CHCHD2,
CHCHD2P1, CHCHD3, CHCHD4, CHCHD5, CHCHD6, CHCHD7, CHCT1, CHD1, CHD1L, CHD2, CHD3, CHD4, CHD5, CHD6, CHD7, CHD8, CHD9, CHDH, CHEK1, CHEK2, CHEK2P5, CHERP, CHFR, CHGA, CHGB,
CHI3L1, CHI3L2, CHIC1, CHIC2, CHID1, CHILL1, CHIT1, CHKA, CHKB, CHKB-CPT1B, CHKB-DT, CHL1, CHLSN, CHML, CHMP1A, CHMP1B, CHMP2A, CHMP2B, CHMP3, CHMP4A, CHMP4B, CHMP4C, CHMP5, CHMP6, CHMP7,
CHN1, CHN2, CHODL, CHP1, CHPF, CHPF2, CHPT1, CHRAC1, CHRD, CHRDL1, CHRDL2, CHRM1, CHRM1-AS1, CHRM2, CHRM3, CHRM4, CHRNA1, CHRNA2, CHRNA3, CHRNA4, CHRNA5, CHRNA6, CHRNA7, CHRNA9, CHRNB1,
CHRNB2, CHRNB4, CHRND, CHRNE, CHRNG, CHROMR, CHST1, CHST10, CHST11, CHST12, CHST13, CHST14, CHST15, CHST3, CHST4, CHST5, CHST6, CHST8, CHSY1, CHSY3, CHTF18, CHTF8, CHTOP, CHUK, CIAO1,
CIAO2A, CIAO2B, CIAO3, CIAPIN1, CIART, CIB1, CIB2, CIB4, CIBAR1, CIBAR1-DT, CIBAR2, CIC, CIDEA, CIDEB, CIDECP1, CIITA, CILK1, CILP, CILP2, CIMAP1A, CIMAP1C, CIMAP3, CIMIP1, CIMIP2A, CIMIP2B,
CIMIP2C, CIMIP4, CIMIP5, CIMIP6, CINP, CIP2A, CIPC, CIRBP, CIRBP-AS1, CIROZ, CISD1, CISD2, CISD3, CISH, CISTR, CIT, CITED1, CITED2, CITED4, CIZ1, CKAP2, CKAP2-DT, CKAP2L, CKAP4, CKAP5,
CKB, CKLF, CKLF-CMTM1, CKM, CKMT1A, CKMT1B, CKMT2, CKMT2-AS1, CKS1B, CKS2, CLASP1, CLASP2, CLASRP, CLBA1, CLCA2, CLCA4, CLCC1, CLCF1, CLCN2, CLCN3, CLCN4, CLCN5, CLCN6, CLCN7, CLCNKA,
CLCNKB, CLDN1, CLDN10, CLDN10-AS1, CLDN11, CLDN12, CLDN14-AS1, CLDN15, CLDN16, CLDN18, CLDN2, CLDN23, CLDN3, CLDN4, CLDN5, CLDN6, CLDN7, CLDN9, CLDND1, CLDND1-AS1, CLDND2, CLEC11A, CLEC16A, CLEC18B, CLEC1A,
CLEC2B, CLEC2D, CLEC2L, CLEC3B, CLEC4C, CLEC4E, CLEC4OP, CLEC9A, CLGN, CLHC1, CLIC1, CLIC3, CLIC4, CLIC5, CLINT1, CLIP1, CLIP2, CLIP3, CLIP4, CLK1, CLK2, CLK3, CLK4, CLLU1-AS1, CLMB,
CLMN, CLMP, CLN3, CLN5, CLN6, CLN8, CLN8-AS1, CLOCK, CLP1, CLPB, CLPP, CLPS, CLPSL1, CLPSL2, CLPTM1, CLPTM1L, CLPX, CLRN1, CLSPN, CLSTN1, CLSTN2, CLSTN3, CLTB, CLTC, CLTCL1,
CLU, CLUH, CLUHP3, CLUL1, CLVS2, CLXN, CLYBL, CLYBL-AS1, CMAS, CMBL, CMC1, CMC2, CMIP, CMKLR2, CMPK1, CMPK1P2, CMPK2, CMTM1, CMTM2, CMTM3, CMTM4, CMTM5, CMTM6, CMTM7, CMTM8,
CMTR1, CMTR2, CMYA5, CNBD2, CNBP, CNDP1, CNDP2, CNEP1R1, CNFN, CNGA1, CNGA3, CNGA4, CNGB1, CNIH1, CNIH2, CNIH3, CNIH3-AS2, CNIH4, CNKSR1, CNKSR2, CNKSR3, CNMD, CNN1, CNN2, CNN3,
CNNM2, CNNM3, CNNM4, CNOT1, CNOT10, CNOT11, CNOT12, CNOT2, CNOT3, CNOT4, CNOT4P1, CNOT6, CNOT6L, CNOT7, CNOT8, CNOT9, CNP, CNPPD1, CNPY1, CNPY2, CNPY3, CNPY4, CNR1, CNST, CNTD1,
CNTF, CNTFR, CNTLN, CNTN2, CNTN4, CNTNAP1, CNTNAP2, CNTNAP3B, CNTNAP3C, CNTNAP4, CNTNAP5, CNTNAP5-DT, CNTRL, CNTROB, COA1, COA3, COA4, COA5, COA6, COA6-AS1, COA7, COA8, COASY, COBL, COBLL1,
COCH, COG1, COG2, COG3, COG4, COG5, COG6, COG7, COG8, COIL, COL11A1, COL11A2, COL12A1, COL13A1, COL14A1, COL16A1, COL17A1, COL18A1, COL18A1-AS1, COL18A1-AS2, COL19A1, COL1A1, COL1A2, COL20A1, COL21A1,
COL22A1, COL23A1, COL24A1, COL25A1, COL25A1-DT, COL26A1, COL27A1, COL28A1, COL2A1, COL4A1, COL4A2, COL4A3, COL4A4, COL4A5, COL4A6, COL5A1, COL5A2, COL5A3, COL6A1, COL6A2, COL6A3, COL6A4P1, COL6A5, COL7A1, COL8A1,
COL8A2, COL9A2, COL9A3, COLCA1, COLEC12, COLGALT1, COLGALT2, COLQ, COMMD1, COMMD10, COMMD2, COMMD3, COMMD3-BMI1, COMMD4, COMMD5, COMMD6, COMMD7, COMMD8, COMMD9, COMP, COMT, COMTD1, COP1, COPA, COPB1,
COPB2, COPE, COPG1, COPG2, COPRS, COPS2, COPS3, COPS3P1, COPS4, COPS5, COPS6, COPS7A, COPS7B, COPS8, COPS8-DT, COPS9, COPZ1, COPZ2, COQ10A, COQ10B, COQ2, COQ4, COQ5, COQ6, COQ7,
COQ7-DT, COQ8A, COQ8B, COQ9, CORIN, CORO1A, CORO1B, CORO1C, CORO1CP1, CORO2A, CORO2B, CORO6, CORO7, CORO7-PAM16, COSMOC, COTL1, COX10, COX11, COX14, COX15, COX16, COX17, COX18, COX19, COX20,
COX4I1, COX4I1P2, COX4I2, COX5A, COX5B, COX6A1, COX6A2, COX6B1, COX6B1P6, COX6B2, COX6C, COX6CP18, COX6CP5, COX7A1, COX7A2, COX7A2L, COX7B, COX7C, COX7CP3, COX8A, COX8C, COX8CP1, COXFA4, COXFA4L2, COXFA4L3,
CP, CPA1, CPA3, CPA4, CPA5, CPA6, CPAMD8, CPAP, CPB1, CPB2, CPB2-AS1, CPD, CPE, CPEB1, CPEB1-AS1, CPEB2, CPEB2-DT, CPEB3, CPEB4, CPED1, CPLANE1, CPLANE2, CPLX1, CPLX2, CPLX3,
CPM, CPN1, CPNE1, CPNE2, CPNE3, CPNE4, CPNE5, CPNE6, CPNE7, CPNE8, CPOX, CPPED1, CPQ, CPS1, CPSF1, CPSF2, CPSF3, CPSF4, CPSF4L, CPSF6, CPSF7, CPT1A, CPT1B, CPT1C, CPT2,
CPTP, CPVL, CPVL-AS1, CPXM2, CPZ, CR1, CR1L, CR2, CR559946.1, CR559946.2, CR936218.2, CRABP1, CRABP2, CRACD, CRACDL, CRACR2A, CRACR2B, CRADD, CRADD-AS1, CRAMP1, CRAT, CRB1, CRB3, CRBN, CRCP

Factor: TP63 (tumor protein p63)
